Organism: Homo sapiens
Source: TargetScan Human 7.2
Method: predicted from conserved seed matches in 3' UTRs; 8mer sites are usually the strongest, then 7mer-m8 and 7mer-A1

Predicted targets whose best site is 7mer-a1 (77):
ADGRG6, ALG6, ALX1, ANAPC16, AP5M1, ASB6, ATP6V1C2, CENPP, CPEB4, CTH, CXCR5, DCK, DDX49, DIAPH2, DLG5, DNAJC19, DNMT3A, DPP10, DYNLT5, EIF1, EIF5A2, ELOA, EMC7, ENC1, ENY2,
FABP3, FOXN1, FRK, GALNTL6, GDF11, GLP1R, IGDCC3, IL6ST, KCNJ6, KPNA4, LDB3, LMTK2, LRIG2, MMP16, MTCL3, NDUFB9, NFAT5, NKX2-5, OSBPL10, PAPLN, PCDH17, PCK2, PCNP, PDHB, PHTF2,
PLEKHO1, PLXNB2, PPP1R1C, PRKG1, PRPF31, PTCHD1, PTPRT, RAP1GAP2, RFX6, RUNX1, RUNX1T1, SCARF1, SCN1A, SERINC4, SLC25A11, SRGAP3, TRPM7, UBE2QL1, USP1, WDR7, WSCD2, WWC2, XPO4, ZBTB20, ZFHX3,
ZFP36L1, ZPBP2

Predicted targets whose best site is 7mer-m8 (93):
- RICTOR (RPTOR independent companion of MTOR complex 2)
- RFFL (ring finger and FYVE like domain containing E3 ubiquitin protein ligase)
- ABHD2 (abhydrolase domain containing 2, acylglycerol lipase)
- NR6A1 (nuclear receptor subfamily 6 group A member 1)
- CDC6 (cell division cycle 6)
- LINC01554 (long independently transcribed non-coding RNA 1554)
- AP3M2 (adaptor related protein complex 3 subunit mu 2)
- DNAH17-AS1 (DNAH17 antisense RNA 1)
- ATG7 (autophagy related 7)
- MTMR4 (myotubularin related protein 4)
- TYRP1 (tyrosinase related protein 1)
- KCNA7 (potassium voltage-gated channel subfamily A member 7)
- ELP4 (elongator acetyltransferase complex subunit 4)
- KIF1B (kinesin family member 1B)
- AC068987.1
- SOAT1 (sterol O-acyltransferase 1)
- DDX50 (DExD-box helicase 50)
- COL5A1 (collagen type V alpha 1 chain)
- PRKACB (protein kinase cAMP-activated catalytic subunit beta)
- HIGD1A (HIG1 hypoxia inducible domain family member 1A)
- MAPK1 (mitogen-activated protein kinase 1)
- PARP8 (poly(ADP-ribose) polymerase family member 8)
- DIAPH1 (diaphanous related formin 1)
- ASXL2 (ASXL transcriptional regulator 2)
- GABPB2 (GA binding protein transcription factor subunit beta 2)
- CTCF (CCCTC-binding factor)
- CLVS2 (clavesin 2)
- FTO (FTO alpha-ketoglutarate dependent dioxygenase)
- UBE2V2 (ubiquitin conjugating enzyme E2 V2)
- VPS53 (VPS53 subunit of GARP complex)
- ALCAM (activated leukocyte cell adhesion molecule)
- CCDC152 (coiled-coil domain containing 152)
- AMER1 (APC membrane recruitment protein 1)
- ARL4C (ARF like GTPase 4C)
- SLC9B2 (solute carrier family 9 member B2)
- B4GALT2 (beta-1,4-galactosyltransferase 2)
- TRERF1 (transcriptional regulating factor 1)
- CLSTN1 (calsyntenin 1)
- YY1 (YY1 transcription factor)
- ANKRD44 (ankyrin repeat domain 44)
- ACVR2B (activin A receptor type 2B)
- ARHGAP19 (Rho GTPase activating protein 19)
- PPP1R3D (protein phosphatase 1 regulatory subunit 3D)
- WNK1 (WNK lysine deficient protein kinase 1)
- ZNF280C (zinc finger protein 280C)
- CEP43 (centrosomal protein 43)
- SLC39A6 (solute carrier family 39 member 6)
- KCNK3 (potassium two pore domain channel subfamily K member 3)
- MYLK (myosin light chain kinase)
- KRABD2 (KRAB domain containing 2)
- FNDC3B (fibronectin type III domain containing 3B)
- TAOK1 (TAO kinase 1)
- ARHGEF39 (Rho guanine nucleotide exchange factor 39)
- TOR1AIP1 (torsin 1A interacting protein 1)
- SH3RF3 (SH3 domain containing ring finger 3)
- ARHGAP36 (Rho GTPase activating protein 36)
- DKFZP779L1853
- ZNF536 (zinc finger protein 536)
- CHD7 (chromodomain helicase DNA binding protein 7)
- KCNK1 (potassium two pore domain channel subfamily K member 1)
- SRSF6 (serine and arginine rich splicing factor 6)
- ENSG00000267618
- DCC (DCC netrin 1 receptor)
- DICER1 (dicer 1, ribonuclease III)
- MYO9A (myosin IXA)
- RAB32 (RAB32, member RAS oncogene family)
- TMTC3 (transmembrane O-mannosyltransferase targeting cadherins 3)
- S1PR1 (sphingosine-1-phosphate receptor 1)
- GPR22 (G protein-coupled receptor 22)
- CREB5 (cAMP responsive element binding protein 5)
- ATG2A (autophagy related 2A)
- CBL (Cbl proto-oncogene)
- DBT (dihydrolipoamide branched chain transacylase E2)
- MSN (moesin)
- KLHL15 (kelch like family member 15)
- SLC11A2 (solute carrier family 11 member 2)
- NCOA3 (nuclear receptor coactivator 3)
- GRIN2B (glutamate ionotropic receptor NMDA type subunit 2B)
- C4orf46 (chromosome 4 open reading frame 46)
- ACTBL2 (actin beta like 2)
- NIPBL (NIPBL cohesin loading factor)
- NAA50 (N-alpha-acetyltransferase 50, NatE catalytic subunit)
- B3GALNT2 (beta-1,3-N-acetylgalactosaminyltransferase 2)
- SNX33 (sorting nexin 33)
- BLCAP (BLCAP apoptosis inducing factor)
- CDON (cell adhesion associated, oncogene regulated)
- CTNNBIP1 (catenin beta interacting protein 1)
- MCTS1 (MCTS1 re-initiation and release factor)
- ZC3HAV1 (zinc finger CCCH-type containing, antiviral 1)
- ZBTB34 (zinc finger and BTB domain containing 34)
- ZNF366 (zinc finger protein 366)
- RAD54B (RAD54 homolog B)
- IER5 (immediate early response 5)

Predicted targets whose best site is 8mer (48):
- ACVR2A (activin A receptor type 2A)
- AL354993.1
- ALKBH8 (alkB homolog 8, tRNA methyltransferase)
- APTX (aprataxin)
- ARFGEF1 (ARF guanine nucleotide exchange factor 1)
- BHLHE22 (basic helix-loop-helix family member e22)
- CACNA1I (calcium voltage-gated channel subunit alpha1 I)
- CCDC171 (coiled-coil domain containing 171)
- CCNT2 (cyclin T2)
- DST (dystonin)
- DYRK3 (dual specificity tyrosine phosphorylation regulated kinase 3)
- EREG (epiregulin)
- FAM167A (family with sequence similarity 167 member A)
- FAM229B (family with sequence similarity 229 member B)
- FAXC (failed axon connections homolog, metaxin like GST domain containing)
- FRMD4B (FERM domain containing 4B)
- GAPVD1 (GTPase activating protein and VPS9 domains 1)
- GMEB1 (glucocorticoid modulatory element binding protein 1)
- H3-3B (H3.3 histone B)
- INTS8 (integrator complex subunit 8)
- KPNA6 (karyopherin subunit alpha 6)
- LIMS1 (LIM zinc finger domain containing 1)
- LPAR4 (lysophosphatidic acid receptor 4)
- MFAP3 (microfibril associated protein 3)
- MIPOL1 (mirror-image polydactyly 1)
- NIPAL1 (NIPA like domain containing 1)
- NKAIN2 (sodium/potassium transporting ATPase interacting 2)
- OLIG3 (oligodendrocyte transcription factor 3)
- PDP1 (pyruvate dehydrogenase phosphatase catalytic subunit 1)
- PKP4 (plakophilin 4)
- PRKAR1A (protein kinase cAMP-dependent type I regulatory subunit alpha)
- RAB2A (RAB2A, member RAS oncogene family)
- RB1 (RB transcriptional corepressor 1)
- RNF217 (ring finger protein 217)
- RPAP2 (RNA polymerase II associated protein 2)
- SLC23A3 (solute carrier family 23 member 3)
- SLC5A3 (solute carrier family 5 member 3)
- SMC5 (structural maintenance of chromosomes 5)
- SRPX2 (sushi repeat containing protein X-linked 2)
- SYT6 (synaptotagmin 6)
- TDG (thymine DNA glycosylase)
- TOR1A (torsin family 1 member A)
- TRIM44 (TRIM family member 44)
- TSHZ2 (teashirt zinc finger homeobox 2)
- TYMS (thymidylate synthetase)
- WDR44 (WD repeat domain 44)
- XIAP (X-linked inhibitor of apoptosis)
- ZEB2 (zinc finger E-box binding homeobox 2)

microRNA family: miR-192-5p/215-5p
